PFOCR Pathway Figure Associations 2023
Organism: Homo sapiens
Source: Harmonizome

PMC3103541__F8: CORT, MTOR, PTEN
  Long-Term Continuous Corticosterone Treatment Decreases VEGF Receptor-2 Expression in Frontal Cortex (Pathway Figure Optical Character Recognition, )
PMC2902148__F1: NRP1, NRP2, PIGF, VEGFB, VEGFC
  VEGF signaling interactions (Pathway Figure Optical Character Recognition, )
PMC2991541__F3: MMP1, TNF, UNK
  Redox-control of Matrix Metalloproteinase-1: A critical link between free radicals, matrix remodeling and degenerative disease. (Pathway Figure Optical Character Recognition, )
PMC3011268__F2: PTK7, TRIO, WNT11
  Regulation of Wnt signaling in Xenopus CNC (Pathway Figure Optical Character Recognition, )
PMC2978002__F7: EGFR, FAS, MTOR, PTEN
  Model demonstrating the specific apoptotic effect of SREBP-1 and FAS inhibition on GBM cells bearing EGFRvIII (Pathway Figure Optical Character Recognition, )
PMC3047798__F1: APC, LRP5, LRP6, SIAH1, TNKS, USP15
  Ubiquitin-mediated regulation of the core Wnt pathway components APC, Axin and Beta-catenin (Pathway Figure Optical Character Recognition, )
PMC2808458__F1: IRAK1, IRAK4, IRF3, MYD88, TBK1, TRAF6
  Toll-like receptor signaling in cell proliferation and survival (Pathway Figure Optical Character Recognition, )
PMC3250614__F2: EGF, SMAD2, SMAD4, SMAD7
  TGFB signal transduction pathway and targets for therapeutic intervention (Pathway Figure Optical Character Recognition, )
PMC2908393__F3: APP, BACE1, LRP1, LRP1B
  Apolipoprotein E and its receptors in Alzheimer's disease: pathways, pathogenesis and therapy (Pathway Figure Optical Character Recognition, )
PMC2600469__F4: CD36, CP, LPL, SCD
  Genes regulated by SHP in PPAR signaling pathway (Pathway Figure Optical Character Recognition, )
PMC2629585__F7: C1R, C1S, C2, C3, CRP, MASP2
  Local Inflammation Induces Complement Crosstalk Which Amplifies the Antimicrobial Response (Pathway Figure Optical Character Recognition, )
PMC2633299__F11: PGF, PLCB1, TEP1
  UVB light upregulates prostaglandin synthases and prostaglandin receptors in mouse keratinocytes (Pathway Figure Optical Character Recognition, )
PMC1447421__F10: ATM, ATR, PCNA, POLK, RAD18
  Hypothetical model describing the roles of Rad18 and PolK in the BPDE-induced S-phase checkpoint (Pathway Figure Optical Character Recognition, )
PMC2675987__F1: RAN, SOX9, SRY
  Calmodulin-dependent nuclear import and disease (Pathway Figure Optical Character Recognition, )
PMC2538516__F1: CGN, DAP, GGN, TYR, UCN
  Biosynthetic relationships between amino acids, as defined by their biosyntheses and their relationships with the glycolytic pathway and the citric acid cycle (Pathway Figure Optical Character Recognition, )
PMC2991513__F1: FOS, TNF, TRAF2
  JNK signaling pathway (Pathway Figure Optical Character Recognition, )
PMC3185772__F2: CXCL12, CXCL2, PLG, TLR3
  Regulation of Blood-brain barrier permeability, entry of WNV in the brain and factors involved in the pathogenesis of WNV-induced neuroinvasisve disease (Pathway Figure Optical Character Recognition, )
PMC2937585__F1: CBS, DHFR, MTHFR
  Folate metabolic pathway (Pathway Figure Optical Character Recognition, )
PMC3221743__F5: MTOR, MYD88, TLR4
  Working model describing how in HIV+ macrophages constitutively activated PI3K elicits blunting of lipid A-induced increases in TNFA release through sustained mTOR activation (Pathway Figure Optical Character Recognition, )
PMC2147077__F4: FH, IDI1, KLHL27, TES
  A High Quality Draft Consensus Sequence of the Genome of a Heterozygous Grapevine Variety. (Pathway Figure Optical Character Recognition, )
PMC1390683__F2: ATM, ATR, BRCA1, WEE1
  Model illustrating a role of BRCA1 in the C2/M cell cycle checkpoint (Pathway Figure Optical Character Recognition, )
PMC3056511__F7: ELF3, MTOR, NGF
  Schematic summarizing the present findings (Pathway Figure Optical Character Recognition, )
PMC2898136__F6: CCL2, CDC42, CXCR4, EGFR, FGF2, LTB
  Eicosanoids and cancer (Pathway Figure Optical Character Recognition, )
PMC3137710__F2: APC, AXIN1, AXIN2, GSK3B, TNKS2
  Chemical 'Jekyll and Hyde's: Small-molecule inhibitors of developmental signaling pathways (Pathway Figure Optical Character Recognition, )
PMC2657945__F1: PDK1, PTEN, RHEB, SGK1, TSC1, TSC2
  The TSC-mTOR signaling (Pathway Figure Optical Character Recognition, )
PMC2930670__F2: FTH1, HP, TF
  Iron redox cycling in aerobic iron metabolism (Pathway Figure Optical Character Recognition, )
PMC3156300__F9: GRB2, JAK2, PDK1, PRL, PRLR
  Prolactin-Stimulated Activation of ERK1/2 Mitogen-Activated Protein Kinases is Controlled by PI3-Kinase/Rac/PAK Signaling Pathway in Breast Cancer Cells (Pathway Figure Optical Character Recognition, )
PMC2722148__F1: ELK1, FGFR2, GRB2, MAP3K1
  MAPK transduction signaling pathway (Pathway Figure Optical Character Recognition, )
PMC1847380__F14: ACE2, CDC42, SWI5
  Signaling pathways leading to pseudohyphal growth (Pathway Figure Optical Character Recognition, )
PMC3143377__F3: BLNK, BTK, MTOR
  Molecular Targeted Approaches in Mantle Cell lymphoma. (Pathway Figure Optical Character Recognition, )
